Organism: Homo sapiens
Source: Enrichr library Rare Diseases GeneRIF ARCHS4 Predictions
Set type: genes associated with a disease
Resource: https://www.ncbi.nlm.nih.gov/gene/about-generif

Genes (200):
A1BG A1CF AADAC ABCB4 ABCC6 ABCG5 ABCG8 AC236040.1 ACAA1 ACOT12 ACSM2A ACSM2B ACSM5 ADH1A ADH1C ADH4 ADH6 AFM AGT AGXT AGXT2 AKR1C4 ALB ALDH2 ALDH4A1
ALDH8A1 AMBP ANG ANGPTL3 ANGPTL8 ANXA4 APCS APOA5 APOC1 APOC2 APOC3 APOC4 APOC4-APOC2 APOF APOH ARG1 ASGR1 ASGR2 ASL BAAT BHMT BHMT2 C2 C3 C3P1
C4A C4BPA C4BPB C5 C6 C8A C8B C8G C9 CES1P1 CFB CFHR1 CFHR2 CFHR3 CFHR5 CFI CPB2 CPN1 CPN2 CYP27A1 CYP2C8 CYP2C9 CYP2E1 CYP3A5 CYP4A11
CYP4A22 CYP4F2 CYP7A1 CYP8B1 DAO DEFB1 DIO1 DPYS ECHDC2 EHHADH F10 F11 F12 F13B F2 F7 F9 FETUB FGA FGB FGL1 FMO3 FMO5 FTCD FURIN
G6PC1 GATM GBP7 GC GCGR GCKR GJB1 GLYAT GLYATL1 GLYCTK GNMT GYS2 HAO1 HAO2 HGD HGFAC HNF4A HP HPD HPN HPR HPX HRG HSD17B6 IGFALS
INHBC ITIH1 ITIH3 ITIH4 KNG1 LRG1 MAOB MASP2 MAT1A MBL2 MLXIPL MST1 MTND4P20 NAGLU NR1I2 OAF ORM1 ORM2 OTC PAH PC PGLYRP2 PIPOX PLG PLGLB2
PON1 PROC PRODH2 RBP4 RDH16 RGN RP4-608O15.3 RP5-966M1.6 RTP3 SAA4 SARDH SDS SEC16B SERPINA10 SERPINA11 SERPINA3 SERPINA4 SERPINA7 SERPINC1 SERPIND1 SERPINF2 SERPING1 SIRPA SLC10A1 SLC17A4
SLC22A1 SLC22A7 SLC25A18 SLC25A47 SLC28A1 SLC2A2 SLC38A3 SLC66A2 SLCO1B1 TAT TDO2 TF TM4SF5 TMEM176A TMEM176B TMPRSS6 TOM1 UGT1A1 UGT1A4 UGT2B15 UGT2B4 UGT2B7 UROC1 VNN1 VTN

Gene set: Canavan disease
